Organism: Homo sapiens
Source: PathWhiz, Enrichment Map gene sets

Genes (17):
ACOX2, AKR1C4, AKR1D1, AMACR, BAAT, CH25H, CYP27A1, CYP39A1, CYP46A1, CYP7A1, CYP7B1, CYP8B1, HSD17B4, HSD3B7, LIPA, SCP2, SLC27A5

Pathway: Zellweger Syndrome
Identifier: PW000195
